Organism: Mus musculus
Source: Rat Genome Database disease ontology annotations
Evidence codes: IEP expression pattern; IMP mutant phenotype; ISO sequence orthology

Genes annotated directly (60):
- Casp8 (caspase 8): ISO PMID:29061477
- Bcl2 (B cell leukemia/lymphoma 2): ISO PMID:17693937
- Esr2 (estrogen receptor 2 (beta)): ISO PMID:16859701
- Cul5 (cullin 5): ISO PMID:12635525
- Aldh1a7 (aldehyde dehydrogenase family 1, subfamily A7): ISO PMID:23810746 | severity, ISO PMID:21643955
- Vwf (Von Willebrand factor): ISO PMID:15748447
- Hp (haptoglobin): ISO PMID:20016403
- Bcl2l1 (BCL2-like 1): ISO PMID:17224795
- Sod2 (superoxide dismutase 2, mitochondrial): treatment, ISO PMID:26073907
- Il1a (interleukin 1 alpha): ISO PMID:15580020
- F8 (coagulation factor VIII): ISO PMID:15748447
- Hspa1a: ISO PMID:22266570
- Esr1 (estrogen receptor 1 (alpha)): severity, ISO PMID:20195535
- Gja5 (gap junction protein, alpha 5): ISO PMID:19077877
- Otc (ornithine transcarbamylase): ISO PMID:17224795
- F2 (coagulation factor II): ISO PMID:21550061
- Il4 (interleukin 4): treatment, ISO PMID:24986445
- Bad (BCL2-associated agonist of cell death): ISO PMID:15345971
- Nos2 (nitric oxide synthase 2, inducible): ISO PMID:15854664
- Epo (erythropoietin): treatment, ISO PMID:20539178
- Adm (adrenomedullin): ISO PMID:15973109 | treatment, ISO PMID:18403050
- Nfkbia (nuclear factor of kappa light polypeptide gene enhancer in B cells inhibitor, alpha): treatment, ISO PMID:11557243
- Cfh (complement component factor h): ISO PMID:15973109 | treatment, ISO PMID:18403050; ISO PMID:18496585
- Cnr1 (cannabinoid receptor 1): ISO PMID:19493421
- Mtor (mechanistic target of rapamycin kinase): treatment, ISO PMID:24204984
- Gpt (glutamic pyruvic transaminase, soluble): treatment, ISO PMID:16141011
- Myc (Myc proto-oncogene, bHLH transcription factor): treatment, ISO PMID:22113495
- Glul (glutamate-ammonia ligase): treatment, ISO PMID:12766648
- Hmox1 (heme oxygenase 1): ISO PMID:20514418 | severity, ISO PMID:20819606
- Timp1 (tissue inhibitor of metalloproteinase 1): treatment, ISO PMID:16141011
- Cxcl1 (C-X-C motif chemokine ligand 1): ISO PMID:21168948; ISO from CTD PMID:21192278
- Tgfb1 (transforming growth factor, beta 1): treatment, ISO PMID:16141011
- Cxcl2 (C-X-C motif chemokine ligand 2): ISO from CTD PMID:21192278
- Trem1 (triggering receptor expressed on myeloid cells 1): ameliorates, ISO PMID:19333144
- Cd36 (CD36 molecule): ISO PMID:24317495
- Ifng (interferon gamma): ISO PMID:19439114
- Mpo (myeloperoxidase): ISO from CTD PMID:21192278
- Hspa1b: ISO PMID:22266570
- Ptger2 (prostaglandin E receptor 2 (subtype EP2)): ISO PMID:28661205
- C3 (complement component 3): ISO PMID:26687560
- Rela (Rela proto-oncogene, NFKB subunit): ISO PMID:17950078; ISO PMID:17950083; ISO PMID:18469645
- Tnf (tumor necrosis factor): ISO from CTD PMID:21192278; ISO PMID:24163503 | treatment, ISO PMID:24315526
- Gja1 (gap junction protein, alpha 1): ISO PMID:19077877
- Il1b (interleukin 1 beta): ISO PMID:15580020; ISO PMID:17545943 | severity, ISO PMID:21336199
- Casp3 (caspase 3): ISO PMID:29061477
- Cxcl3 (C-X-C motif chemokine ligand 3): ISO from CTD PMID:21192278
- Nos3 (nitric oxide synthase 3, endothelial cell): ISO PMID:15854664 | treatment, ISO PMID:29122552
- Gfer (growth factor, augmenter of liver regeneration): IEP PMID:23073658
- Il10 (interleukin 10): ISO PMID:19160132
- Angpt1 (angiopoietin 1): ISO PMID:18344375
- Sirt1 (sirtuin 1): ISO PMID:21554952 | treatment, ISO PMID:22113495
- Arg2 (arginase type II): ISO PMID:20699748
- Slc9a1 (solute carrier family 9 (sodium/hydrogen exchanger), member 1): ISO from CTD PMID:17724433; ISO PMID:19384202
- Icam1 (intercellular adhesion molecule 1): IEP PMID:19828841; ISO from CTD PMID:21192278
- Mapk1 (mitogen-activated protein kinase 1): ISO PMID:22392145
- Il18 (interleukin 18): IEP PMID:23589298
- Il6 (interleukin 6): ISO PMID:21168948; ISO from CTD PMID:21192278; ISO PMID:24163503
- Tlr4 (toll-like receptor 4): severity, IMP PMID:25049041
- Tfam (transcription factor A, mitochondrial): ISO PMID:22469910
- Mmp9 (matrix metallopeptidase 9): treatment, ISO PMID:16141011

Disease: Hemorrhagic Shock
Acute hemorrhage or excessive fluid loss resulting in HYPOVOLEMIA.
Identifier: DOID:9001708
Parent terms: is a Shock; is a Hemorrhage
